Disease: Congenital disorder of glycosylation type 1s
Species: Homo sapiens
Database: DisGeNET, all sources
UMLS: C4317295
Class: Disease or Syndrome

Score 0.3 or more (1):
- ALG13 (ALG13 UDP-N-acetylglucosaminyltransferase subunit)

Score 0.1 to 0.3 (1):
- PMM2 (phosphomannomutase 2)

Score below 0.1, mostly text-mined (17):
RFT1, ALG3, ALG8, DPAGT1, EXT2, GYPA, GYPB, GYPE, ICAM1, MPI, SLC35A2, ST3GAL5, COG6, ALG12, COG8, VMA12, PCSK9
